regulation of G protein-coupled receptor signaling pathway (GO:0008277)
Drosophila melanogaster, FlyEnrichr library GO Biological Process GeneRIF

Set type: genes linked to the term through PubMed papers that mention both

Genes (13):
BEAF-32, DopEcR, Fmr1, gish, hh, hpo, Ilp8, Lgr3, mthl5, ninaE, Nos, smo, Tre1
